GO term: protein localization to lysosome
Species: Mus musculus
Database: Gene Ontology annotations
Description: A process in which a protein is transported to, or maintained in, a location within a lysosome.
Identifier: GO:0061462
Parent terms: is a protein localization to vacuole
Child terms with annotated genes: protein targeting to lysosome (31); neurotransmitter receptor transport, postsynaptic endosome to lysosome (2)
Aspect: biological process
Evidence codes: IBA biological aspect of ancestor; IEA electronic annotation; IMP mutant phenotype; ISO sequence orthology; ISS sequence or structural similarity

Genes annotated directly (16):
- Atp13a2 (ATPase type 13A2): involved in, IMP PMID:30538141; IEA; ISO
- Cd81 (CD81 antigen): involved in, IEA; ISO
- Gga3 (golgi associated, gamma adaptin ear containing, ARF binding protein 3): acts upstream of or within, IMP PMID:25592972
- Glmp (glycosylated lysosomal membrane protein): involved in, IMP PMID:32959924
- Kics2 (KICSTOR subunit 2): involved in, ISS; IBA; IEA; ISO
- Kptn (kaptin): involved in, ISS; ISO
- Lamtor4 (late endosomal/lysosomal adaptor, MAPK and MTOR activator 4): involved in, ISS; ISO
- Lamtor5 (late endosomal/lysosomal adaptor, MAPK and MTOR activator 5): involved in, ISS; ISO
- Lmbrd1 (LMBR1 domain containing 1): involved in, ISS; IBA; IEA; ISO
- Mfsd1 (major facilitator superfamily domain containing 1): involved in, IMP PMID:32959924
- Rab7 (RAB7, member RAS oncogene family): involved in, ISO
- Rraga (Ras-related GTP binding A): acts upstream of or within, ISO | involved in, IEA; ISO
- Rragc (Ras-related GTP binding C): acts upstream of or within, ISO | involved in, IEA; ISO
- Rtn4 (reticulon 4): involved in, IMP PMID:25917084
- Sh3bp4 (SH3-domain binding protein 4): involved in, ISS; IEA; ISO
- Szt2 (SZT2 subunit of KICSTOR complex): involved in, ISS; IEA; ISO

Genes annotated directly: acts upstream of or within, ISO (15):
Depdc5, Gpr155, Lamtor1, Mat2a, Nlk, Nprl2, Ogt, Prkaa1, Prkaa2, Prmt1, Rnf152, Rptor, Samtor, Wdr24, Ywhag

Further genes annotated to more specific terms (30):
- Zfyve16 (zinc finger, FYVE domain containing 16)
- Vps53 (VPS53 GARP complex subunit)
- Gcc2 (GRIP and coiled-coil domain containing 2)
- Ap3d1 (adaptor-related protein complex 3, delta 1 subunit)
- Scarb2 (scavenger receptor class B, member 2)
- Ap4m1 (adaptor-related protein complex AP-4, mu 1)
- Atg14 (autophagy related 14)
- Vps4a (vacuolar protein sorting 4A)
- Hspa8 (heat shock protein family A (Hsp70) member 8)
- Snx16 (sorting nexin 16)
- M6pr (mannose-6-phosphate receptor, cation dependent)
- Lamp2 (lysosomal-associated membrane protein 2)
- Pik3c3 (phosphatidylinositol 3-kinase catalytic subunit type 3)
- Becn1 (beclin 1, autophagy related)
- Ncoa4 (nuclear receptor coactivator 4)
- Vps54 (VPS54 GARP complex subunit)
- Sorl1 (sortilin-related receptor, LDLR class A repeats-containing)
- Lyset (lysosomal enzyme trafficking factor)
- Zdhhc12 (zinc finger, DHHC domain containing 12)
- Laptm5 (lysosomal-associated protein transmembrane 5)
- Clu (clusterin)
- Ndp (Norrie disease (pseudoglioma) (human))
- Igf2r (insulin-like growth factor 2 receptor)
- Ap3b1 (adaptor-related protein complex 3, beta 1 subunit)
- Nedd4 (neural precursor cell expressed, developmentally down-regulated 4)
- Sort1 (sortilin 1)
- Pik3r4 (phosphoinositide-3-kinase regulatory subunit 4)
- Gnptab (N-acetylglucosamine-1-phosphate transferase, alpha and beta subunits)
- Lhcgr (luteinizing hormone/choriogonadotropin receptor)
- Hgs (HGF-regulated tyrosine kinase substrate)
